PD224388
Homo sapiens, Probes & Drugs

Targets (6):
- BTK (Bruton tyrosine kinase): covalent
- JAK3 (Janus kinase 3): covalent
- MAP2K4 (mitogen-activated protein kinase kinase 4): covalent
- MAPK1 (mitogen-activated protein kinase 1): covalent
- MELK (maternal embryonic leucine zipper kinase): covalent
- RPS6KA3 (ribosomal protein S6 kinase A3): covalent
